# Signaling by Interleukins

Organism: Rattus norvegicus
Source: Reactome, Enrichment Map gene sets
Note: members projected from human orthologs

Genes (234):
Ager, App, Atf1, Atf2, Brwd1, Btrc, Canx, Casp1, Casp3, Casp8, Cbl, Cd4, Chuk, Clcf1, Cntf, Cntfr, Crk, Crkl, Crlf1, Csf1, Csf1r, Csf2, Csf2rb, Ctf1, Ctsg,
Cul1, Dusp3, Dusp4, Dusp6, Dusp7, Ebi3, Fos, Fyn, Gab2, Grb2, Gsdmd, H3c15, Hck, Hmgb1, Hmgb1l1, Hmgb1l2, Hsp90b1, Ifnl1, Ifnl3, Ifnlr1, Ikbkb, Ikbkg, Il10, Il10ra, Il10rb,
Il11, Il11ra1, Il12a, Il12b, Il12rb1, Il12rb2, Il13, Il13ra1, Il13ra2, Il15, Il15ra, Il16, Il18, Il18bp, Il18r1, Il18rap, Il19, Il1a, Il1b, Il1f10, Il1r1, Il1r2, Il1rap, Il1rapl1, Il1rl1,
Il1rl2, Il1rn, Il2, Il20, Il20ra, Il20rb, Il21, Il21r, Il22, Il22ra1, Il22ra2, Il23a, Il23r, Il24, Il27, Il2ra, Il2rb, Il3, Il31, Il31ra, Il33, Il34, Il36a, Il36b, Il36g,
Il36rn, Il3ra, Il4, Il4r, Il5, Il6, Il6r, Il6st, Il7, Il7r, Il9, Il9r, Inpp5d, Inppl1, Irak1, Irak2, Irak3, Irak4, Irs1, Irs2, Jak1, Jak2, Jak3, Jun, Lck,
Lif, Lifr, LOC134483981, Lrrc14, Lyn, Map2k3, Map2k4, Map2k6, Map2k7, Map3k3, Map3k7, Mapk1, Mapk10, Mapk11, Mapk14, Mapk3, Mapk7, Mapk8, Mapk9, Mapkapk2, Mapkapk3, Myd88, N4bp1, Nfkb2, Nfkbia,
Nfkbib, Nkiras1, Nkiras2, Nlrc5, Nlrx1, Nod1, Nod2, Osm, Osmr, P4hb, Peli1, Peli2, Peli3, Pik3ca, Pik3cb, Pik3cd, Pik3r1, Pik3r2, Pik3r3, Ppp2ca, Ppp2cb, Ppp2r1a, Ppp2r1b, Ppp2r5d, Prkaca,
Ptk2b, Ptpn11, Ptpn6, Ptprz1, Rapgef1, Rbx1, Rela, Ripk2, Rps27a, Rps6ka1, Rps6ka2, Rps6ka3, Rps6ka5, S100b, Sdc1, Shc1, Skp1, Smarca4, Snap25, Socs1, Socs3, Socs5, Sos1, Sos2, Sqstm1,
Stat1, Stat2, Stat3, Stat5a, Stat5b, Stat6, Stx1a, Stx3, Stx4, Stxbp2, Syk, Tab1, Tab2, Tab3, Tbk1, Tec, Tollip, Traf2, Traf6, Tslp, Txlna, Tyk2, Ubb, Ubbl1, Ubc,
Ube2v1l1, Usp14, Usp18, Vamp2, Vamp7, Vav1, Vrk3, Yes1, Ywhaz

Identifier: 10184621
